Organism: Homo sapiens
Source: DSigDB
Evidence: PubChem bioassay activity

Targets (4):
- AR (androgen receptor): Ratio Potency (uM) 44.3975 uM; AR Potency (uM) 51.34 uM
- PPARG (peroxisome proliferator activated receptor gamma): Potency 21.8724 uM
- NFE2L2 (NFE2 like bZIP transcription factor 2): Potency 8.1368 uM; Ratio Potency (uM) 11.9432 uM; Ratio Potency (uM) 14.7772 uM; Potency 19.3312 uM
- CYP19A1 (cytochrome P450 family 19 subfamily A member 1)

Compound: metolachlor
